# positive regulation of osteoclast proliferation

Organism: Bos taurus
Source: Gene Ontology annotations
Aspect: biological process
Evidence codes: IEA electronic annotation; ISS sequence or structural similarity

Any process that increases the rate, frequency, or extent of the multiplication or reproduction of osteoclasts, resulting in the expansion of an osteoclast cell population.

Genes annotated directly (3):
- OCSTAMP (osteoclast stimulatory transmembrane protein): involved in, IEA
- NMBR (neuromedin B receptor): involved in, IEA
- NMB (neuromedin B): involved in, IEA; ISS

Identifier: GO:0090290
Parent terms: is a positive regulation of leukocyte proliferation; is a regulation of osteoclast proliferation
Regulates: positively regulates osteoclast proliferation
